GO term: heme transmembrane transporter activity
Species: Gallus gallus
Database: Gene Ontology annotations
Description: Enables the transfer of heme from one side of a membrane to the other.
Identifier: GO:0015232
Synonyms: haem transporter activity
Parent terms: is a transmembrane transporter activity
Child terms with annotated genes: ABC-type heme transporter activity (1)
Aspect: molecular function
Evidence codes: IBA biological aspect of ancestor; IEA electronic annotation

Genes annotated directly (5):
- ABCC5 (ATP binding cassette subfamily C member 5): enables, IEA
- FLVCR2 (feline leukemia virus subgroup C cellular receptor family member 2): enables, IBA; IEA
- SLC46A1 (solute carrier family 46 member 1): enables, IEA
- SLC48A1 (solute carrier family 48 member 1): enables, IEA; IBA
- TATDN3 (TatD DNase domain containing 3): enables, IBA; IEA

Further genes annotated to more specific terms (1):
- ABCB6 (ATP binding cassette subfamily B member 6)
